# ZNF157 (zinc finger protein 157)

Organism: Homo sapiens
Source: ChEA3 tissue library, urinary
Content: genes co-expressed with the factor in samples of this tissue

Co-expressed genes (300):
LPO, CFAP97D1, BNIP3P28, ZNF556, NPFFR1, CTB-134H23.3, CACNG8, RP11-382D8.5, TCF23, TERB1, RP11-624J6.2, CTC-539A10.7, RBM22P2, ELOCP33, CCDC27, CSTL1, CDHR4, PNLIPRP1, SVOP, IHO1, NIM1K, RP11-809N15.3, STRC, ZKSCAN3, ZIK1P1,
MEFV, RP11-307A17.2, RPL29P25, AIPL1, CTC-281F24.3, MRPS17P1, CIBAR1P2, ZNF843, SAG, PRSS40A, ABHD1, ATP1B4, PCDH11Y, LDHBP1, PCDHA9, SLC19A4P, LGI1, RP1-34L19.1, RP11-266L9.1, PTGES3L, ZNF273, MOBP, RP11-586D19.1, SLC24A4, RP11-331G2.6,
ZNF674, PRR19, SEC14L4, CELP, MS4A10, AP4S1, FAM9B, DNAAF1, OR7D2, TMEM239, RP11-270M14.1, RP11-566K19.12, XAGE5, RP11-570L14.1, MYT1L, DDX25, SLC26A8, RP11-339B9.1, LRTOMT, PRLHR, ZSCAN22, NLRP8, ZBTB8B, CTD-2521M24.4, ZNF665,
FAM221A, ZCCHC8, BEST1, BEND2, NKAP, CTRC, KRT42P, DAND5, CD300LG, CEACAM22P, CRX, C5AR2, KCTD19, LRRD1, NOS2P3, WFDC8, HYKK, OPRD1, ZNF793, MAP1LC3C, LCTL, GPR82, SYNPO2L, CIMIP5, DHODH,
NLRP12, ATCAY, AC010886.2, OR51E2, SPMIP5, CEACAM8, SYT5, LRRC74B, UNGP1, SLIRP-OT1, RP11-111M22.2, ZNF347, TCEANC2, CCDC73, DYDC1, ZIM3, AC073065.3, BLOC1S6, DMC1, OTUD6A, SV2C, ZBTB3, CHST6, PABIR3, KIR3DX1,
ST18, ZNF490, FRMPD3, RP11-390M11.1, ZNF169, GABRG3, KCNA7, RP11-15G8.1, CHRNB4, C1orf167, IZUMO2, MPLKIP, MAP3K15, RNF125, HCN1, IARS2P1, RP11-58E21.1, MYCBPAP, TMEM78, COPS7B, AL354828.1, CASP16P, IFT20, SLC4A8, CEP76,
GRAMD4P7, SPN, RP4-701O16.5, OR7E94P, SLC5A5, NANOGP1, SEC14L3, ACBD7, C4orf36, ADAM3A, SLC27A5, RP11-77H9.1, RNF115, MTND2P12, ZNF554, AGBL1, CCL16, ASB18, ADGRD2, GTF2IP11, AK9, RD3, NIBAN3, RP11-2I17.1, INPP5B,
WDR31, DRAXIN, FUT8, L2HGDH, TRPC5, RAD51D, C2orf81, HAMP, ZNF70, CA6, HOATZ, GSG1, POLN, HMGB1P8, USHBP1, POU5F1B, C1orf141, GNRHR2, KRTAP9-6, MOGAT3, GRM6, HERC2P5, SLC13A5, PRR23C, MTO1,
RP11-153I24.5, CFAP107, SCAI, CCDC81, RP11-805L22.2, XPNPEP3, PTGR2, RP11-310N16.1, CYSLTR1, ZC3H12D, ARHGAP22, BRDT, CEP43, COL20A1, TBC1D27P, CCDC38, P2RX5-TAX1BP3, CRYBB2P1, TTC16, HERC2P8, TAF1L, RP11-286N22.8, CNR2, RNF222, LRRC57,
ASMT, ORC6, AC105339.1, RPS6P20, RP3-499B10.3, MGAT4C, FAM9C, CNBD2, TMEM266, ZNF774, MAS1, MORN3, TAF8, AC111200.2, GPR12, RPS6KA5, MPIG6B, DNAAF6, METTL21A, RNFT2, FAAP24, TSLIG3C, MTFMT, CTD-3105H18.14, DNAJC5B,
KIF6, BCL2L15, TLCD3B, GABRA1, NOS1, ZNF716, RP13-130D24.1, VWC2, RASGRP3, CFAP54, CHRNB1, GFI1B, FLJ42102, DCDC1, TLCD2, FRRS1L, XKR9, WDR97, NME6, RP11-74M13.4, GSTT4, LINC03042, SLC6A4, TSSC2, CSF2RA,
FBXW10, ABHD18, SLC25A33, AZU1, PAAF1, SPRED3, MEIOC, IL12RB1, VSIG1, FAM74A4, LINC00933, FFAR1, CA5A, SNX29P2, DGKB, HINFP, RP11-44F14.1, ZNF396, GPALPP1, NEK5, GOSR1, CYP2B7P, TRUB2, LRRTM4, ELMOD1
